Set: protein modification by small protein conjugation (GO:0032446)
Species: Drosophila melanogaster
Database: FlyEnrichr library GO Biological Process 2018
Set type: genes annotated to a Gene Ontology biological process

Genes (114):
Cul5 m-cup Prp19 peo klhl10 CG33552 slmb pic gol mib2 Diap2 bon nopo eff POSH Ubr1 Ubi-p63E narya ari-1 Ubr3 CG2218 dgrn Slip1 CG5555 park
HUWE1 CG6325 CG5823 SCCRO3 CG11700 CG8910 CG10916 Sumo Diap1 CG5111 CG4238 tn HERC2 UbcE2M CG13344 Cnot4 mei-P26 STUB1 Roc2 Hecw Uba2 RNF220 Trc8 CG7694 mura
Herc4 Uba3 SCCRO Smurf rdx Iru sordd2 SCCRO4 Uba1 Ubc10 nenya CG3473 Hakai Cul3 Fbxl7 Usp14 Vhl Mul1 APP-BP1 CG4325 CG8188 Nedd4 Nse1 CG5087 ohgt
RpS27A CG31807 msl-2 Nedd8 Su(dx) Ube4B Fbw5 mus302 CG2574 sip3 CG32847 lmgA Uba4 Rchy1 gzl Mrgn1 CG1317 dx Roc1a Cul1 Atg7 lwr Cul2 sordd1 mib1
Roc1b hiw CG14983 CG17329 Ubi-p5E Cul4 Pex10 Cand1 dnr1 Uba5 CG13481 Aos1 RpL40 CG14435
